GOBP_FIBROBLAST_ACTIVATION
Homo sapiens, MSigDB 2026.2.Hs, GO biological process

fibroblast activation

Exact source: GO:0072537

Members (16):
- ACTA2 (actin alpha 2, smooth muscle)
- AKAP12 (A-kinase anchoring protein 12)
- CYGB (cytoglobin)
- DDR2 (discoidin domain receptor tyrosine kinase 2)
- GCLC (glutamate-cysteine ligase catalytic subunit)
- GCLM (glutamate-cysteine ligase modifier subunit)
- IL10RA (interleukin 10 receptor subunit alpha)
- IL17A (interleukin 17A)
- IL17RA (interleukin 17 receptor A)
- LEP (leptin)
- MDM2 (MDM2 proto-oncogene)
- MYB (MYB proto-oncogene, transcription factor)
- RGCC (regulator of cell cycle)
- RPS6KA1 (ribosomal protein S6 kinase A1)
- ULK3 (unc-51 like kinase 3)
- ZNF416 (zinc finger protein 416)
